Organism: Pseudomonas aeruginosa PAO1
Source: Gene Ontology annotations
Aspect: biological process
Evidence codes: IEA electronic annotation

Genes annotated directly (2):
- dctA (C4-dicarboxylate transport protein): involved in, IEA
- PA0119 (C4-dicarboxylate transporter DctA): involved in, IEA

GO term: succinate transmembrane transport
The process in which succinate is transported across a membrane.
Identifier: GO:0071422
Synonyms: succinate membrane transport; transmembrane succinate transport
Parent terms: is a succinate transport; is a carboxylic acid transmembrane transport
